microRNA set: TMEM42
Species: Homo sapiens
Database: miEAA, miRTarBase mature

microRNAs (1):
hsa-miR-93-3p
